Structure: trigeminal nerve (part 2 of 2)
Species: Mus musculus
Database: Alliance of Genome Resources curated wild-type expression
Identifier: EMAPA:17576
Parent terms: is a cranial nerve
Child terms with annotated genes: trigeminal nerve mandibular division (16); trigeminal nerve maxillary division (29); trigeminal nerve ophthalmic division (15)
Aspect: anatomical structure

Genes expressed here, continued:
- Zmiz2: (TS23, RNA in situ) PMID:21267068
- Antkmt: (TS28, knock-in reporter) PMID:24194600
- Prune2: (TS23, RNA in situ) PMID:21267068
- Casc3: (TS28, knock-in reporter) PMID:24194600
- Postn: (TS24, immunohistochemistry) PMID:18040074; (TS20, immunohistochemistry) PMID:18040074; 1 more
- Caskin2: (TS28, knock-in reporter) PMID:24194600
- Zbtb20: (TS24, RNA in situ) PMID:32857879
- Cul5 (cullin 5): (TS28, knock-in reporter) PMID:24194600
- Prune1: (TS28, knock-in reporter) PMID:24194600
- Tspan7: (TS23, RNA in situ) PMID:21267068
- Chrna7: (TS22, knock-in reporter) PMID:22666322; (TS24, knock-in reporter) PMID:22666322; 4 more
- Syn2: (TS23, RNA in situ) PMID:21267068
- Trpc6: (TS28, knock-in reporter) PMID:24194600
- Dcx (doublecortin): (TS23, RNA in situ) PMID:21267068
- Sema3b: (TS21, RNA in situ) PMID:8812066; (TS24, RNA in situ) PMID:32857879
- Gnao1: (TS23, RNA in situ) PMID:21267068
- Epb41l4b: (TS28, knock-in reporter) PMID:24194600
- Prph: (TS20, immunohistochemistry) PMID:12889066; (TS19, immunohistochemistry) PMID:15604101
- Arpp21: (TS23, RNA in situ) PMID:21267068
- Gpr173: (TS23, RNA in situ) PMID:21267068
- Fam20c: (TS28, knock-in reporter) PMID:24194600
- Eps15 (EGFR pathway substrate 15): (TS22, immunohistochemistry) PMID:10906484
- Kcna1: (TS28, knock-in reporter) PMID:24194600
- Tm7sf2: (TS23, RNA in situ) PMID:21267068
- Ppp2r2b: (TS23, RNA in situ) PMID:21267068
- Fyn: (TS24, RNA in situ) PMID:32857879
- Nin: (TS28, knock-in reporter) PMID:24194600
- Tmem248: (TS28, knock-in reporter) PMID:24194600
- Actl6b: (TS23, RNA in situ) PMID:21267068
- Orai2: (TS23, RNA in situ) PMID:21267068
- Scarb1: (TS28, knock-in reporter) PMID:24194600
- Cplx1: (TS23, RNA in situ) PMID:21267068
- Fv1: (TS23, RNA in situ) PMID:21267068
- Vwa5b2: (TS23, RNA in situ) PMID:21267068
- Syndig1l: (TS28, knock-in reporter) PMID:24194600
- Homer1 (homer scaffolding protein 1): (TS22, immunohistochemistry) PMID:32070057
- Trp53i11: (TS23, RNA in situ) PMID:21267068
- Ift43: (TS28, knock-in reporter) PMID:24194600
- Abitram (actin binding transcription modulator): (TS28, knock-in reporter) PMID:24194600
- Slc38a1: (TS23, RNA in situ) PMID:21267068
- Rnf138: (TS23, RNA in situ) PMID:21267068
- Prkab1: (TS28, knock-in reporter) PMID:24194600
- Usf3: (TS28, knock-in reporter) PMID:24194600
- Cyfip2: (TS23, RNA in situ) PMID:21267068
- Tubb3: (TS24, immunohistochemistry) PMID:32857879; (TS23, immunohistochemistry) PMID:32857879
- Gfap: (TS25, immunohistochemistry) PMID:16817202
- Slc25a46: (TS23, RNA in situ) PMID:21267068
- Epha7: (TS20, immunohistochemistry) PMID:10640695; (TS23, RNA in situ) PMID:21267068; 1 more
- Lrrc8a: (TS28, knock-in reporter) PMID:24194600
- Acvr2b: (TS23, RNA in situ) PMID:21267068
- Dpysl3: (TS23, RNA in situ) PMID:21267068
- Rnf10 (ring finger protein 10): (TS28, knock-in reporter) PMID:24194600
- Trp53bp1: (TS23, RNA in situ) PMID:21267068
- Zfp811: (TS23, RNA in situ) PMID:21267068
- Map1b: (TS23, RNA in situ) PMID:21267068
- Clip2: (TS23, RNA in situ) PMID:21267068
- Clasp2 (CLIP associating protein 2): (TS23, RNA in situ) PMID:21267068
- Anapc13: (TS28, knock-in reporter) PMID:24194600
- Eml2: (TS28, knock-in reporter) PMID:24194600
- Mmp28: (TS22, immunohistochemistry) PMID:17823957; (TS23, immunohistochemistry) PMID:17823957; 1 more
- Bmi1: (TS28, knock-in reporter) PMID:24194600
- Ppp2r5b: (TS23, RNA in situ) PMID:21267068
- Bcl7b: (TS28, knock-in reporter) PMID:24194600
- Plpp6: (TS28, knock-in reporter) PMID:24194600
- Acsl4: (TS23, RNA in situ) PMID:21267068
- C2cd2l: (TS23, RNA in situ) PMID:21267068
- Nxn: (TS28, knock-in reporter) PMID:24194600
- Hmg20a: (TS23, RNA in situ) PMID:21267068
- Stk25 (serine/threonine kinase 25 (yeast)): (TS23, RNA in situ) PMID:21267068
- Slc39a7: (TS28, knock-in reporter) PMID:24194600
- Mid1ip1: (TS28, knock-in reporter) PMID:24194600
- Ncoa5: (TS28, knock-in reporter) PMID:24194600
- Socs1: (TS28, knock-in reporter) PMID:24194600
- Zfyve21: (TS28, knock-in reporter) PMID:24194600
- Nceh1: (TS23, RNA in situ) PMID:21267068
- Flywch1 (FLYWCH-type zinc finger 1): (TS23, RNA in situ) PMID:21267068; (TS28, knock-in reporter) PMID:24194600
- Pak1: (TS23, RNA in situ) PMID:21267068
- Rundc3a: (TS23, RNA in situ) PMID:21267068; (TS28, knock-in reporter) PMID:24194600
- Ube3c: (TS28, knock-in reporter) PMID:24194600
- Cdan1 (codanin 1): (TS28, knock-in reporter) PMID:24194600
- Vash1: (TS23, RNA in situ) PMID:21267068
- Zfp57: (TS23, RNA in situ) PMID:21267068
- Pfkp: (TS23, RNA in situ) PMID:21267068
- Tsbp1: (TS23, RNA in situ) PMID:21267068
- Pigm: (TS28, knock-in reporter) PMID:24194600
- Nefm: (TS26, immunohistochemistry) PMID:12223417; (TS27, immunohistochemistry) PMID:28887018; 12 more
- Pip5k1c: (TS23, RNA in situ) PMID:21267068
- Dcps: (TS23, RNA in situ) PMID:21267068
- Aif1l: (TS28, knock-in reporter) PMID:24194600
- Trim2: (TS23, RNA in situ) PMID:21267068
- Bcs1l (BCS1 homolog, ubiquinol-cytochrome c reductase complex chaperone): (TS28, knock-in reporter) PMID:24194600
- Sorcs1: (TS26, RNA in situ) PMID:18315530
- Rtl6: (TS23, RNA in situ) PMID:21267068
- Slc29a4: (TS28, immunohistochemistry) PMID:17408864
- Dnajb5: (TS23, RNA in situ) PMID:21267068
- Cilk1: (TS28, knock-in reporter) PMID:24194600
- Pcdh18: (TS28, knock-in reporter) PMID:24194600
- Nwd2: (TS23, RNA in situ) PMID:21267068
- Fasn: (TS23, RNA in situ) PMID:21267068
- Smarca4: (TS23, RNA in situ) PMID:21267068
- Klhdc8a: (TS23, RNA in situ) PMID:21267068
- Ahi1: (TS23, RNA in situ) PMID:21267068
- Tatdn2: (TS28, knock-in reporter) PMID:24194600
- Caskin1: (TS23, RNA in situ) PMID:21267068; (TS28, knock-in reporter) PMID:24194600
- Cops7a: (TS28, knock-in reporter) PMID:24194600
- Cntf (ciliary neurotrophic factor): (TS28, knock-in reporter) PMID:24194600
- Gyg1: (TS28, knock-in reporter) PMID:24194600
- Mfsd2a: (TS28, knock-in reporter) PMID:24194600
- Sfrp5: (TS24, RNA in situ) PMID:32857879
- Taok1: (TS23, RNA in situ) PMID:21267068
- Klhl7: (TS23, RNA in situ) PMID:21267068
- Ccdc92: (TS28, knock-in reporter) PMID:24194600
- Mpp3: (TS23, RNA in situ) PMID:21267068
- Klhdc2: (TS23, RNA in situ) PMID:21267068
- Eri3: (TS28, knock-in reporter) PMID:24194600
- Fscn1: (TS28, knock-in reporter) PMID:24194600
- Pygo2: (TS28, knock-in reporter) PMID:24194600
- Itsn2: (TS28, knock-in reporter) PMID:24194600
- Nrsn1: (TS23, RNA in situ) PMID:21267068
- Lrrn3: (TS23, RNA in situ) PMID:21267068
- Arf4: (TS23, RNA in situ) PMID:21267068
- Pirt: (TS23, RNA in situ) PMID:21267068
- Cdc7: (TS23, RNA in situ) PMID:21267068
- Pmepa1: (TS28, knock-in reporter) PMID:24194600
- Grik5: (TS23, RNA in situ) PMID:21267068
- Cracr2a: (TS28, knock-in reporter) PMID:24194600
- Tusc3: (TS23, RNA in situ) PMID:21267068
- Ap3b2: (TS23, RNA in situ) PMID:21267068
- Samd14 (sterile alpha motif domain containing 14): (TS23, RNA in situ) PMID:21267068
- Bicdl1: (TS28, knock-in reporter) PMID:24194600
- Nup62 (nucleoporin 62): (TS28, knock-in reporter) PMID:24194600
- Gm9387: (TS23, RNA in situ) PMID:21267068
- Apbb1: (TS23, RNA in situ) PMID:21267068
- Cldn12: (TS28, knock-in reporter) PMID:24194600
- Pou3f3: (TS23, RNA in situ) PMID:21267068
- Fzd4: (TS28, knock-in reporter) PMID:24194600
- Ippk: (TS28, knock-in reporter) PMID:24194600
- Zzef1: (TS28, knock-in reporter) PMID:24194600
- Eps15l1: (TS22, immunohistochemistry) PMID:10906484
- Trim3: (TS28, knock-in reporter) PMID:24194600
- Cers4: (TS23, RNA in situ) PMID:21267068
- Megf9: (TS27, immunohistochemistry) PMID:16981854; (TS26, immunohistochemistry) PMID:16981854; 1 more
- Lcor: (TS23, RNA in situ) PMID:21267068
- Pnisr (PNN interacting serine/arginine-rich): (TS23, RNA in situ) PMID:21267068
- Cyb5rl: (TS23, RNA in situ) PMID:21267068
- Vwa1: (TS28, knock-in reporter) PMID:24194600
- Htra2: (TS28, knock-in reporter) PMID:24194600
- Ndfip1: (TS23, RNA in situ) PMID:21267068
- Pdxp: (TS23, RNA in situ) PMID:21267068
- Gm3099: (TS23, RNA in situ) PMID:21267068
- Gm6676: (TS23, RNA in situ) PMID:21267068
- Washc5: (TS23, RNA in situ) PMID:21267068
- Get1: (TS23, RNA in situ) PMID:21267068; (TS28, knock-in reporter) PMID:24194600
- Scrn1: (TS23, RNA in situ) PMID:21267068
- Ptprs: (TS23, RNA in situ) PMID:21267068; (TS28, knock-in reporter) PMID:24194600
- Galnt9: (TS23, RNA in situ) PMID:21267068
- Nudt14: (TS28, knock-in reporter) PMID:24194600
- Cntn1: (TS24, RNA in situ) PMID:32857879; (TS23, RNA in situ) PMID:21267068
- Retreg2: (TS23, RNA in situ) PMID:21267068
- Smyd2: (TS23, RNA in situ) PMID:21267068
- Adissp: (TS28, knock-in reporter) PMID:24194600
- S100a10 (S100 calcium binding protein A10 (calpactin)): (TS23, RNA in situ) PMID:21267068
- Ptprn: (TS23, RNA in situ) PMID:21267068
- Pmp22: (TS28, RNA in situ) PMID:8847735
- Vps9d1: (TS28, knock-in reporter) PMID:24194600
- Slc8a1: (TS23, RNA in situ) PMID:21267068
- Slc35g1: (TS28, knock-in reporter) PMID:24194600
- Sgtb: (TS23, RNA in situ) PMID:21267068
- Rnft2: (TS28, knock-in reporter) PMID:24194600
- Tppp3: (TS23, RNA in situ) PMID:21267068
- Polb: (TS23, RNA in situ) PMID:21267068
- Mlh3: (TS28, knock-in reporter) PMID:24194600
- B4gat1: (TS28, knock-in reporter) PMID:24194600
- Hddc3: (TS28, knock-in reporter) PMID:24194600
- Gigyf1 (GRB10 interacting GYF protein 1): (TS23, RNA in situ) PMID:21267068
- Acot7: (TS23, RNA in situ) PMID:21267068
- Strbp (spermatid perinuclear RNA binding protein): (TS23, RNA in situ) PMID:21267068
- Gdap1l1 (ganglioside-induced differentiation-associated protein 1-like 1): (TS23, RNA in situ) PMID:21267068
- Tmem256: (TS28, knock-in reporter) PMID:24194600
- Bacc1: (TS28, knock-in reporter) PMID:24194600
- Ppfia3: (TS23, RNA in situ) PMID:21267068
- Chst8: (TS23, RNA in situ) PMID:21267068; (TS28, knock-in reporter) PMID:24194600
- Ttc39c: (TS23, RNA in situ) PMID:21267068
- Fkbp1b: (TS28, knock-in reporter) PMID:24194600
- Ypel3: (TS28, knock-in reporter) PMID:24194600
- Zmat4: (TS23, RNA in situ) PMID:21267068
- Opcml: (TS23, RNA in situ) PMID:21267068
- Synrg: (TS28, knock-in reporter) PMID:24194600
- Sbf1: (TS23, RNA in situ) PMID:21267068
- Prxl2a: (TS23, RNA in situ) PMID:21267068
- Cacna1a: (TS23, RNA in situ) PMID:21267068
- Mettl28: (TS28, knock-in reporter) PMID:24194600
- Oprl1 (opioid receptor-like 1): (TS23, RNA in situ) PMID:21267068
- Slc39a3: (TS23, RNA in situ) PMID:21267068
- Snph: (TS28, knock-in reporter) PMID:24194600
- D030044L04Rik: (TS23, RNA in situ) PMID:21267068
- Lztr1: (TS26, RNA in situ) PMID:34222248; (TS23, RNA in situ) PMID:21267068
- Ubr5: (TS23, RNA in situ) PMID:21267068
- Stmn3: (TS23, RNA in situ) PMID:21267068
- Pom121: (TS28, knock-in reporter) PMID:24194600
- Gjc1: (TS28, knock-in reporter) PMID:24194600
- Zscan21: (TS28, knock-in reporter) PMID:24194600
- Mllt11: (TS23, RNA in situ) PMID:21267068
- Srsf11: (TS28, knock-in reporter) PMID:24194600
- Klf9: (TS28, knock-in reporter) PMID:24194600
- Tprg1l: (TS23, RNA in situ) PMID:21267068
- Vps4a: (TS28, knock-in reporter) PMID:24194600
- Ppef1: (TS21, RNA in situ) PMID:9215685
- Chrm2: (TS23, RNA in situ) PMID:21267068
- Galr1: (TS23, RNA in situ) PMID:21267068
- Ier3ip1: (TS23, RNA in situ) PMID:21267068
- Nr6a1: (TS28, knock-in reporter) PMID:24194600
- Ngfr: (TS28, immunohistochemistry) PMID:7958926
- Prepl: (TS23, RNA in situ) PMID:21267068
- Pcmtd1: (TS23, RNA in situ) PMID:21267068
- Kif1a: (TS23, RNA in situ) PMID:21267068
- Chrna5: (TS23, RNA in situ) PMID:21267068
- Dram2: (TS28, knock-in reporter) PMID:24194600
- Slitrk2: (TS23, RNA in situ) PMID:21267068
- Dlgap4: (TS23, RNA in situ) PMID:21267068
- Zfp580: (TS28, knock-in reporter) PMID:24194600
- Tcta: (TS23, RNA in situ) PMID:21267068
- Samd10: (TS23, RNA in situ) PMID:21267068
- Rbm34: (TS28, knock-in reporter) PMID:24194600
- Thbd: (TS28, knock-in reporter) PMID:24194600
- Prelp: (TS28, knock-in reporter) PMID:24194600
- Rtn4r (reticulon 4 receptor): (TS28, knock-in reporter) PMID:24194600
- Pitx2: (TS23, RNA in situ) PMID:21267068
- Ywhab: (TS23, RNA in situ) PMID:21267068
- Nt5c3: (TS23, RNA in situ) PMID:21267068
- 4930555G01Rik: (TS23, RNA in situ) PMID:21267068
- Tmx2: (TS23, RNA in situ) PMID:21267068
- Gpr63: (TS28, knock-in reporter) PMID:24194600
- Cacnb2: (TS28, knock-in reporter) PMID:24194600
- Cxxc4: (TS23, RNA in situ) PMID:21267068
- Mmp24: (TS23, RNA in situ) PMID:21267068
- Rufy3: (TS28, knock-in reporter) PMID:24194600
- Mapk7: (TS23, RNA in situ) PMID:21267068
- Pum2: (TS28, knock-in reporter) PMID:24194600
- Drc4: (TS23, RNA in situ) PMID:21267068
- Acsl5: (TS28, knock-in reporter) PMID:24194600
- Smim11: (TS28, knock-in reporter) PMID:24194600
- Ncan: (TS23, RNA in situ) PMID:21267068
- Usp15: (TS23, RNA in situ) PMID:21267068
- Popdc3: (TS28, knock-in reporter) PMID:24194600
- Eif4g3: (TS23, RNA in situ) PMID:21267068
- Reep1: (TS23, RNA in situ) PMID:21267068
- Kif21a: (TS23, RNA in situ) PMID:21267068
- B4galnt1: (TS23, RNA in situ) PMID:21267068
- Akap6: (TS23, RNA in situ) PMID:21267068
- Arih2 (ariadne RBR E3 ubiquitin protein ligase 2): (TS28, knock-in reporter) PMID:24194600
- Rgs4: (TS23, RNA in situ) PMID:21267068
- Lrfn3: (TS28, knock-in reporter) PMID:24194600
- Kcna5: (TS23, RNA in situ) PMID:21267068
- Cfap68: (TS28, knock-in reporter) PMID:24194600
- Phf24: (TS28, knock-in reporter) PMID:24194600
- Mtmr9: (TS23, RNA in situ) PMID:21267068
- Micos13: (TS28, knock-in reporter) PMID:24194600
- Parp11: (TS28, knock-in reporter) PMID:24194600
- Epha5: (TS23, knock-in reporter) PMID:19326470; (TS21, knock-in reporter) PMID:19326470
- Cd200: (TS23, RNA in situ) PMID:21267068
- Pkia: (TS23, RNA in situ) PMID:21267068
- Atp6v1b2: (TS23, RNA in situ) PMID:21267068
- Herpud2: (TS28, knock-in reporter) PMID:24194600
- Mapk11: (TS23, RNA in situ) PMID:21267068
- Tcaf1 (TRPM8 channel-associated factor 1): (TS23, RNA in situ) PMID:21267068
- Them4: (TS23, RNA in situ) PMID:21267068
- Ift22: (TS28, knock-in reporter) PMID:24194600
- Zbed4 (zinc finger, BED type containing 4): (TS28, knock-in reporter) PMID:24194600
- Rnf14: (TS23, RNA in situ) PMID:21267068
- Pcbp3: (TS23, RNA in situ) PMID:21267068
- Taf6 (TATA-box binding protein associated factor 6): (TS28, knock-in reporter) PMID:24194600
- Ywhah (tyrosine 3-monooxygenase/tryptophan 5-monooxygenase activation protein, eta polypeptide): (TS23, RNA in situ) PMID:21267068
- Negr1: (TS28, knock-in reporter) PMID:24194600
- Lancl2: (TS23, RNA in situ) PMID:21267068
- Sema4g: (TS23, RNA in situ) PMID:21267068
- Gpr20: (TS28, knock-in reporter) PMID:24194600
- Cgref1: (TS23, RNA in situ) PMID:21267068
- Dlg2: (TS23, RNA in situ) PMID:21267068
- Gripap1: (TS23, RNA in situ) PMID:21267068
- Inf2: (TS28, knock-in reporter) PMID:24194600
- Slc13a2: (TS23, RNA in situ) PMID:21267068
- Slc25a25: (TS28, knock-in reporter) PMID:24194600
- Lrp11: (TS23, RNA in situ) PMID:21267068
- Snhg11: (TS23, RNA in situ) PMID:21267068
- Syne3: (TS28, knock-in reporter) PMID:24194600
- Tdrp: (TS28, knock-in reporter) PMID:24194600
- Nmnat2: (TS23, RNA in situ) PMID:21267068
- Ufsp1: (TS23, RNA in situ) PMID:21267068
- Adgrv1 (adhesion G protein-coupled receptor V1): (TS28, knock-in reporter) PMID:24194600
- Nampt: (TS28, knock-in reporter) PMID:24194600
- Ckap4: (TS28, knock-in reporter) PMID:24194600
- Alg14: (TS28, knock-in reporter) PMID:24194600
- Trappc2b: (TS28, knock-in reporter) PMID:24194600
- Narf (nuclear prelamin A recognition factor): (TS23, RNA in situ) PMID:21267068
- Hes1: (TS24, RNA in situ) PMID:32857879
- Psen1: (TS28, knock-in reporter) PMID:24194600; (TS23, RNA in situ) PMID:21267068
- Ap1ar: (TS28, knock-in reporter) PMID:24194600
- Elfn2 (leucine rich repeat and fibronectin type III, extracellular 2): (TS28, knock-in reporter) PMID:24194600
- Mapk8: (TS23, RNA in situ) PMID:21267068
- Elavl2: (TS23, RNA in situ) PMID:21267068
- Ddrgk1: (TS28, knock-in reporter) PMID:24194600
- Mst1r: (TS22, RNA in situ) PMID:8545120
- Vezt: (TS23, RNA in situ) PMID:21267068
- Sacm1l: (TS28, knock-in reporter) PMID:24194600
- Stmn2: (TS23, RNA in situ) PMID:21267068
- Dock10: (TS23, RNA in situ) PMID:21267068
- Zfp804a: (TS23, RNA in situ) PMID:21267068
- Arf1 (ARF GTPase 1): (TS28, knock-in reporter) PMID:24194600
- Pgm2l1: (TS23, RNA in situ) PMID:21267068
- Akap11: (TS23, RNA in situ) PMID:21267068
- Crabp2: (TS22, RNA in situ) PMID:1333403
- Zfp60 (zinc finger protein 60): (TS23, RNA in situ) PMID:21267068
- Dhcr24: (TS23, RNA in situ) PMID:21267068
- Rusc1: (TS23, RNA in situ) PMID:21267068
- Smim8: (TS28, knock-in reporter) PMID:24194600
- Cxcl12: (TS28, knock-in reporter) PMID:24194600
- Ifng: (TS28, knock-in reporter) PMID:24194600
- Pnpla6: (TS21, RNA in situ) PMID:10640712
- Celf3: (TS23, RNA in situ) PMID:21267068
- Gpx4: (TS28, knock-in reporter) PMID:24194600
- Aplp1: (TS23, RNA in situ) PMID:21267068
- Madd (MAP-kinase activating death domain): (TS23, RNA in situ) PMID:21267068
- Rnpc3: (TS23, RNA in situ) PMID:21267068
- Coa5: (TS23, RNA in situ) PMID:21267068
- Inpp5e: (TS28, knock-in reporter) PMID:24194600
- Cd248 (CD248 antigen, endosialin): (TS28, knock-in reporter) PMID:24194600
- Stxbp5l: (TS28, knock-in reporter) PMID:24194600
- Cdr1os: (TS23, RNA in situ) PMID:21267068
- Zhx3: (TS28, knock-in reporter) PMID:24194600
- Ppip5k2: (TS23, RNA in situ) PMID:21267068
- Celsr3: (TS23, RNA in situ) PMID:21267068
- Gdpd1: (TS23, RNA in situ) PMID:21267068
- Ablim3 (actin binding LIM protein family, member 3): (TS23, RNA in situ) PMID:21267068
- Trappc14: (TS23, RNA in situ) PMID:21267068
- Ist1 (IST1 factor associated with ESCRT-III): (TS23, RNA in situ) PMID:21267068
- Tst: (TS28, knock-in reporter) PMID:24194600
- Scn3b: (TS23, RNA in situ) PMID:21267068
- Lypla1 (lysophospholipase 1): (TS28, knock-in reporter) PMID:24194600
- Prkar1b: (TS23, RNA in situ) PMID:21267068
- Sarm1: (TS23, RNA in situ) PMID:21267068
- Cacng4: (TS23, RNA in situ) PMID:21267068
- Camta2: (TS28, knock-in reporter) PMID:24194600
- Usf1: (TS23, RNA in situ) PMID:21267068
- Tmem184b: (TS28, knock-in reporter) PMID:24194600
- Rmp64: (TS28, knock-in reporter) PMID:24194600
- Ntn5: (TS23, RNA in situ) PMID:26858598
- Dync1h1: (TS23, RNA in situ) PMID:21267068
- Taf3: (TS23, RNA in situ) PMID:21267068
- Ca11: (TS23, RNA in situ) PMID:21267068
- Acvr1: (TS28, knock-in reporter) PMID:24194600
- Rab6a: (TS23, RNA in situ) PMID:21267068
- Clcn2: (TS23, RNA in situ) PMID:21267068
- Popdc1: (TS28, knock-in reporter) PMID:24194600
- Lrrcc1: (TS28, knock-in reporter) PMID:24194600
- Syt5: (TS23, RNA in situ) PMID:21267068
- Frmd5: (TS23, RNA in situ) PMID:21267068
- Zdhhc2: (TS23, RNA in situ) PMID:21267068
- Tmem106b: (TS28, knock-in reporter) PMID:24194600
- Gabarapl1: (TS23, RNA in situ) PMID:21267068
- Arrb1: (TS23, RNA in situ) PMID:21267068
- Cmpk2: (TS23, RNA in situ) PMID:21267068
- Cadps (Ca2+-dependent secretion activator): (TS23, RNA in situ) PMID:21267068
- Casz1: (TS23, RNA in situ) PMID:21267068
- Rbfox1: (TS23, RNA in situ) PMID:21267068; (TS22, RNA in situ) PMID:21346316; 1 more
- Ddx39a: (TS28, knock-in reporter) PMID:24194600
- Grk3: (TS23, RNA in situ) PMID:21267068
- Actg1: (TS28, knock-in reporter) PMID:24194600
- Wsb1: (TS23, RNA in situ) PMID:21267068
- Erf: (TS28, knock-in reporter) PMID:24194600
- Amigo3: (TS28, knock-in reporter) PMID:24194600
- Nol4l: (TS28, knock-in reporter) PMID:24194600
- Pcdhb8: (TS23, RNA in situ) PMID:21267068
- Malt1: (TS23, RNA in situ) PMID:21267068
- Psd: (TS23, RNA in situ) PMID:21267068
- Bex2: (TS23, RNA in situ) PMID:21267068
- Mir210: (TS23, RNA in situ) PMID:21267068
- Snx27: (TS28, knock-in reporter) PMID:24194600
- Panx1: (TS23, RNA in situ) PMID:21267068
- Eeig2: (TS23, RNA in situ) PMID:21267068
- Ica1 (islet cell autoantigen 1): (TS28, knock-in reporter) PMID:24194600
- Jag1: (TS24, RNA in situ) PMID:9108364
- Abcb9: (TS23, RNA in situ) PMID:21267068
- Scg3: (TS23, RNA in situ) PMID:21267068
- Rgcc: (TS28, knock-in reporter) PMID:24194600
- Ptgdr: (TS28, knock-in reporter) PMID:24194600
- Atp6v0e2: (TS23, RNA in situ) PMID:21267068
- Clrn1 (clarin 1): (TS28, knock-in reporter) PMID:24194600
- R3hdm1: (TS28, knock-in reporter) PMID:24194600
- Fam171a1: (TS23, RNA in situ) PMID:21267068
- Diablo: (TS23, RNA in situ) PMID:21267068
- Tulp4: (TS23, RNA in situ) PMID:21267068
- Sez6l2: (TS23, RNA in situ) PMID:21267068
- Cacnb3: (TS23, RNA in situ) PMID:21267068
- Gkap1: (TS28, knock-in reporter) PMID:24194600
- Farsb: (TS23, RNA in situ) PMID:21267068
- A230006K03Rik: (TS23, RNA in situ) PMID:21267068
- Lrrn2: (TS23, RNA in situ) PMID:21267068
- Hap1: (TS23, RNA in situ) PMID:21267068
- Homer2 (homer scaffolding protein 2): (TS22, immunohistochemistry) PMID:32070057
- Spata2: (TS28, knock-in reporter) PMID:24194600
- Acat3: (TS23, RNA in situ) PMID:21267068
- Fam124b (family with sequence similarity 124, member B): (TS20, immunohistochemistry) PMID:23285124
- Kif5c: (TS23, RNA in situ) PMID:21267068
- Cdkn1a: (TS28, knock-in reporter) PMID:24194600
- AI837181: (TS28, knock-in reporter) PMID:24194600
- Yju2: (TS28, knock-in reporter) PMID:24194600
- Cacna2d1: (TS23, RNA in situ) PMID:21267068
- Myrip: (TS28, knock-in reporter) PMID:24194600
- Prkcq: (TS28, knock-in reporter) PMID:24194600
- Trappc6b: (TS23, RNA in situ) PMID:21267068
- Tnpo2: (TS28, knock-in reporter) PMID:24194600
- Morn4: (TS23, RNA in situ) PMID:21267068
- Hibadh: (TS28, knock-in reporter) PMID:24194600
- Ube2j1: (TS28, knock-in reporter) PMID:24194600
- Elfn1: (TS28, knock-in reporter) PMID:24194600
- Dpp9: (TS27, immunohistochemistry) PMID:28887018; (TS27, RNA in situ) PMID:28887018
- Csn1s2a: (TS23, RNA in situ) PMID:21267068
- Abca3: (TS23, RNA in situ) PMID:21267068; (TS28, knock-in reporter) PMID:24194600
- Gna13: (TS28, knock-in reporter) PMID:24194600
- Entpd3: (TS23, RNA in situ) PMID:21267068
- Hspa4l: (TS23, RNA in situ) PMID:21267068
- L1cam: (TS23, RNA in situ) PMID:21267068
- Ap4e1: (TS28, knock-in reporter) PMID:24194600
- Map4k4: (TS23, RNA in situ) PMID:21267068
- Vti1a: (TS28, knock-in reporter) PMID:24194600
- Prpf18: (TS28, knock-in reporter) PMID:24194600
- Nrxn1: (TS23, RNA in situ) PMID:21267068
- Adra2a: (TS28, knock-in reporter) PMID:24194600
- Ndrg1: (TS28, knock-in reporter) PMID:24194600
- Arhgap19: (TS28, knock-in reporter) PMID:24194600
- Fzd2: (TS28, knock-in reporter) PMID:24194600
- Rps6kl1: (TS23, RNA in situ) PMID:21267068
- Plekha5: (TS23, RNA in situ) PMID:21267068
- Alk: (TS22, RNA in situ) PMID:16458083; (TS21, RNA in situ) PMID:16458083; 1 more
- Rhpn1: (TS28, knock-in reporter) PMID:24194600

Further genes annotated to more specific terms (19):
Adam23, Calca, Ccl2, Cdk14, Eln, Gpc4, Hpse2, Kbtbd4, Lmo4, Lrig2, Lyn, Mapk8ip3, Nid1, Olfml2b, Ptprj, S100b, Slc6a2, Tnc, Zrsr2-ps1
